Amaurosis Fugax
Rattus norvegicus, Rat Genome Database disease ontology annotations

Transient complete or partial monocular blindness due to retinal ischemia. This may be caused by emboli from the CAROTID ARTERY (usually in association with CAROTID STENOSIS) and other locations that enter the central RETINAL ARTERY. (From Adams et al., Principles of Neurology, 6th ed, p245)

Identifier: DOID:9002804
Synonyms: Transient Monocular Blindness
Parent terms: is a blindness
Evidence codes: ISO sequence orthology

Genes annotated directly (2):
- Ppp1r15a (protein phosphatase 1, regulatory subunit 15A): ISO PMID:17975099
- Mmp1 (matrix metallopeptidase 1): ISO PMID:15073384
